# positive regulation of stress-activated MAPK cascade

Organism: Homo sapiens
Source: miEAA, miRPathDB GO Biological process mature

microRNAs (8):
hsa-miR-138-5p, hsa-miR-141-3p, hsa-miR-145-5p, hsa-miR-199a-5p, hsa-miR-200c-3p, hsa-miR-21-5p, hsa-miR-429, hsa-miR-490-5p
